Transcription factor: ESR1 (estrogen receptor 1) (part 1 of 2)
Species: Homo sapiens
Database: TFLink, small-scale evidence

Targets (193):
- DCT: chromatin immunoprecipitation assay, inferred by curator [GTRD, ReMap, TRRUST]; PMID 15892717, 29087512, 29126285, 27924024
- CEACAM3: chromatin immunoprecipitation assay, inferred by curator [GTRD, HTRI, PAZAR]; PMID 27924024, 18971253, 20034404, 22900683
- SMAD4 (SMAD family member 4): chromatin immunoprecipitation assay, inferred by curator [GTRD, TRED]; PMID 27924024, 17202159
- KRT19 (keratin 19): chromatin immunoprecipitation array, chromatin immunoprecipitation assay, inferred by curator [GTRD, HTRI, PAZAR, ReMap, TRED, TRRUST]; PMID 29126285, 11026574, 21878914, 18971253, 27924024, 18414489 and 3 more
- CRH: chromatin immunoprecipitation assay, inferred by curator [GTRD, PAZAR, TRRUST]; PMID 12161509, 29087512, 18971253, 27924024
- ERG: chromatin immunoprecipitation assay, inferred by curator [GTRD, TRED]; PMID 27924024, 17202159
- TP53: chromatin immunoprecipitation assay, inferred by curator [FANTOM4_via_DoRothEA, GTRD, ReMap, TRRUST]; PMID 29126285, 21655924, 20211142, 27924024, 17681750, 12145335 and 1 more
- BMP6: chromatin immunoprecipitation assay, inferred by curator [GTRD, ReMap, TRED]; PMID 29126285, 27924024, 17202159
- AR: chromatin immunoprecipitation assay, inferred by curator [GTRD, PAZAR, TRRUST]; PMID 29087512, 18971253, 27924024, 22391641
- MMP13 (matrix metallopeptidase 13): chromatin immunoprecipitation assay, inferred by curator [GTRD, PAZAR, TRRUST]; PMID 19185056, 29087512, 18971253, 27924024
- WNT7A: chromatin immunoprecipitation assay, inferred by curator [GTRD, TRED]; PMID 27924024, 17202159
- TSC22D3: chromatin immunoprecipitation assay, inferred by curator [GTRD, HTRI, ReMap, TRED]; PMID 29126285, 21878914, 27924024, 17202159, 22900683
- DAND5: chromatin immunoprecipitation assay, inferred by curator [GTRD, TRRUST]; PMID 27924024, 29087512, 19652226
- ZFHX3: chromatin immunoprecipitation array, chromatin immunoprecipitation assay, inferred by curator [GTRD, HTRI, PAZAR, ReMap, TRRUST]; PMID 29126285, 21367855, 18971253, 27924024, 18414489, 29087512 and 1 more
- CD24: chromatin immunoprecipitation assay, electrophoretic mobility shift assay, inferred by curator [GTRD, HTRI, ReMap, TRRUST]; PMID 29126285, 18404683, 27924024, 29087512, 22900683
- PRL: chromatin immunoprecipitation assay, electrophoretic mobility shift assay, inferred by curator [HTRI, PAZAR]; PMID 18022314, 18971253, 22900683
- E2F1 (E2F transcription factor 1): chromatin immunoprecipitation assay, inferred by curator [GTRD, HTRI, PAZAR, ReMap, TFactS_via_DoRothea, TRED, TRRUST]; PMID 12697671, 29126285, 21878914, 20215421, 10446910, 22761861 and 5 more
- SMARCA1: chromatin immunoprecipitation assay, inferred by curator [GTRD, ReMap, TRED]; PMID 29126285, 27924024, 17202159
- TFF1: chromatin immunoprecipitation array, chromatin immunoprecipitation assay, inferred by curator [GTRD, HTRI, IntAct_via_DoRothEA, PAZAR, ReMap, TRED, TRRUST]; PMID 29126285, 15380516, 18414489, 27924024, 17202159, 18543253 and 13 more
- JUNB: chromatin immunoprecipitation assay, inferred by curator [GTRD, PAZAR, ReMap, TRED, TRRUST]; PMID 29126285, 18971253, 27924024, 11477071, 17202159, 29087512
- RARA: chromatin immunoprecipitation array, chromatin immunoprecipitation assay, inferred by curator [GTRD, HTRI, PAZAR, ReMap, TRED, TRRUST]; PMID 29126285, 21878914, 18971253, 27924024, 18414489, 9626663 and 3 more
- NFE2L1 (NFE2 like bZIP transcription factor 1): chromatin immunoprecipitation assay, inferred by curator [GTRD, ReMap, TRRUST]; PMID 27924024, 29087512, 29126285, 21486948
- APOA1: chromatin immunoprecipitation assay, inferred by curator [GTRD, TRED]; PMID 27924024, 17202159
- SP3: chromatin immunoprecipitation assay, inferred by curator [GTRD, ReMap, TRED]; PMID 29126285, 27924024, 17202159
- AHR: chromatin immunoprecipitation assay, inferred by curator [GTRD, ReMap, TRRUST]; PMID 10620335, 29087512, 29126285, 27924024
- MYC (MYC proto-oncogene, bHLH transcription factor): chromatin immunoprecipitation array, chromatin immunoprecipitation assay, inferred by curator [GTRD, HTRI, IntAct_via_DoRothEA, KEGG_via_DoRothEA, PAZAR, ReMap, TRED, TRRUST]; PMID 22892083, 29126285, 21878914, 24234451, 27899662, 25303530 and 10 more
- FZR1: chromatin immunoprecipitation assay, inferred by curator [GTRD, ReMap, TRRUST]; PMID 17893710, 29087512, 29126285, 27924024
- CTSD: chromatin immunoprecipitation array, chromatin immunoprecipitation assay, electrophoretic mobility shift assay, inferred by curator [GTRD, HTRI, PAZAR, ReMap, TRRUST]; PMID 8195246, 29126285, 18971253, 27924024, 18414489, 10037443 and 3 more
- NEK6: chromatin immunoprecipitation assay, inferred by curator [GTRD, HTRI, PAZAR, ReMap]; PMID 29126285, 18971253, 27924024, 20034404, 22900683
- FOXC1: chromatin immunoprecipitation array, chromatin immunoprecipitation assay, inferred by curator [GTRD, HTRI, IntAct_via_DoRothEA, PAZAR, ReMap]; PMID 29126285, 24234451, 21878914, 25303530, 18971253, 27924024 and 2 more
- TYMS: chromatin immunoprecipitation assay, electrophoretic mobility shift assay, inferred by curator [GTRD, HTRI, ReMap, TRRUST]; PMID 29126285, 27924024, 10875244, 29087512, 22900683
- KAT2B: chromatin immunoprecipitation assay, inferred by curator [GTRD, ReMap, TRED]; PMID 29126285, 27924024, 17202159
- EDN3: chromatin immunoprecipitation assay, inferred by curator [GTRD, HTRI, PAZAR, ReMap]; PMID 29126285, 18971253, 27924024, 20034404, 22900683
- GSN: chromatin immunoprecipitation assay, inferred by curator [GTRD, HTRI, PAZAR, ReMap]; PMID 29126285, 18971253, 27924024, 20034404, 22900683
- TRH: chromatin immunoprecipitation assay, inferred by curator [GTRD, HTRI, PAZAR, ReMap]; PMID 29126285, 18971253, 27924024, 20034404, 22900683
- SOCS3: chromatin immunoprecipitation array, chromatin immunoprecipitation assay, inferred by curator [GTRD, HTRI, ReMap, TRED]; PMID 29126285, 27924024, 18414489, 17202159, 22900683
- NBPF15: chromatin immunoprecipitation assay, inferred by curator [GTRD, HTRI, PAZAR]; PMID 27924024, 22900683, 18971253, 19376833
- PNRC1: chromatin immunoprecipitation assay, inferred by curator [GTRD, ReMap, TRED]; PMID 29126285, 27924024, 17202159
- PGR: DNase I footprinting, chromatin immunoprecipitation array, chromatin immunoprecipitation assay, electrophoretic mobility shift assay, inferred by curator [GTRD, HTRI, PAZAR, TRED, TRRUST]; PMID 12554765, 12446585, 21878914, 10835496, 19147702, 10894148 and 8 more
- GNRH1: chromatin immunoprecipitation assay, inferred by curator [GTRD, TRED]; PMID 27924024, 17202159
- BCL2: chromatin immunoprecipitation array, chromatin immunoprecipitation assay, electrophoretic mobility shift assay, inferred by curator [GTRD, HTRI, PAZAR, ReMap, TRRUST]; PMID 29126285, 9306964, 10542244, 19148464, 18971253, 27924024 and 4 more
- FBLN2: chromatin immunoprecipitation assay, inferred by curator [GTRD, HTRI, PAZAR, ReMap]; PMID 29126285, 18971253, 27924024, 20034404, 22900683
- MICB: chromatin immunoprecipitation assay, inferred by curator [GTRD, PAZAR, ReMap, TRRUST]; PMID 23527639, 29126285, 18971253, 27924024, 29087512
- MACROD1: chromatin immunoprecipitation assay, inferred by curator [GTRD, ORegAnno, PAZAR, ReMap, TRED]; PMID 29126285, 26578589, 18971253, 27924024, 15691879, 17202159
- CDKN1A: chromatin immunoprecipitation assay, inferred by curator [GTRD, PAZAR, TRED, TRRUST]; PMID 15378598, 11517191, 18971253, 27924024, 17681750, 17202159 and 2 more
- JUN: chromatin immunoprecipitation assay, inferred by curator [GTRD, PAZAR, ReMap, TRED, TRRUST]; PMID 29126285, 11477071, 18971253, 27924024, 10037443, 17202159 and 1 more
- FBLN1: chromatin immunoprecipitation assay, inferred by curator [GTRD, TRED]; PMID 27924024, 17202159
- PSG1: chromatin immunoprecipitation assay, inferred by curator [GTRD, TRED]; PMID 27924024, 17202159
- FOXO1: chromatin immunoprecipitation assay, inferred by curator [GTRD, ReMap, TRED]; PMID 29126285, 27924024, 17202159
- NCOA3: chromatin immunoprecipitation assay, inferred by curator [GTRD, HTRI, ReMap, TRED]; PMID 29126285, 21878914, 27924024, 17202159, 22900683
- APOE (apolipoprotein E): chromatin immunoprecipitation assay, inferred by curator [GTRD, ReMap, TRED]; PMID 29126285, 27924024, 17202159
- NR3C2 (nuclear receptor subfamily 3 group C member 2): chromatin immunoprecipitation assay, inferred by curator [GTRD, ReMap, TRED]; PMID 29126285, 27924024, 17202159
- NOL3: chromatin immunoprecipitation assay, inferred by curator [GTRD, TRED]; PMID 27924024, 17202159
- UGT1A4: chromatin immunoprecipitation assay, inferred by curator [GTRD, ReMap, TRRUST]; PMID 19546240, 29087512, 29126285, 27924024
- GADD45B: chromatin immunoprecipitation array, chromatin immunoprecipitation assay, inferred by curator [GTRD, HTRI, ReMap, TRED]; PMID 29126285, 27924024, 18414489, 17202159, 22900683
- CCN5 (cellular communication network factor 5): chromatin immunoprecipitation array, chromatin immunoprecipitation assay, inferred by curator [GTRD, HTRI, ReMap, TRED]; PMID 29126285, 21878914, 27924024, 18414489, 17202159, 22900683
- PMAIP1: chromatin immunoprecipitation array, chromatin immunoprecipitation assay, inferred by curator [GTRD, HTRI, PAZAR, ReMap, TRRUST]; PMID 29126285, 21878914, 18971253, 27924024, 18414489, 29087512 and 2 more
- SPARC: chromatin immunoprecipitation assay, inferred by curator [GTRD, HTRI, PAZAR]; PMID 27924024, 18971253, 20034404, 22900683
- NCOA1 (nuclear receptor coactivator 1): chromatin immunoprecipitation assay, inferred by curator [GTRD, ReMap, TRED]; PMID 29126285, 27924024, 17202159
- PBX1 (PBX homeobox 1): chromatin immunoprecipitation array, chromatin immunoprecipitation assay, inferred by curator [GTRD, HTRI, PAZAR, ReMap]; PMID 29126285, 18971253, 27924024, 19376833, 18414489, 22900683
- CAV2: chromatin immunoprecipitation array, chromatin immunoprecipitation assay, inferred by curator [GTRD, HTRI, TRED]; PMID 17202159, 27924024, 22900683, 18414489
- BCL9: chromatin immunoprecipitation assay, inferred by curator [GTRD, HTRI, PAZAR, ReMap]; PMID 29126285, 18971253, 27924024, 19376833, 22900683
- ADORA1 (adenosine A1 receptor): chromatin immunoprecipitation array, chromatin immunoprecipitation assay, inferred by curator [GTRD, HTRI, PAZAR, ReMap, TFe_via_DoRothEA]; PMID 29126285, 22458515, 21878914, 18971253, 19376833, 18414489 and 2 more
- ITGB1: chromatin immunoprecipitation assay, inferred by curator [GTRD, ReMap, TRED]; PMID 29126285, 27924024, 17202159
- CCN1: chromatin immunoprecipitation array, chromatin immunoprecipitation assay, inferred by curator [GTRD, HTRI, ReMap, TRED]; PMID 29126285, 27924024, 18414489, 17202159, 22900683
- LTF (lactotransferrin): chromatin immunoprecipitation assay, inferred by curator [GTRD, ReMap, TRED]; PMID 29126285, 27924024, 17202159
- ARID5B: chromatin immunoprecipitation assay, inferred by curator [GTRD, HTRI, PAZAR, ReMap]; PMID 29126285, 18971253, 27924024, 20034404, 22900683
- POR (cytochrome p450 oxidoreductase): chromatin immunoprecipitation assay, electrophoretic mobility shift assay, inferred by curator [GTRD, HTRI, PAZAR]; PMID 21393444, 27924024, 18971253, 22900683
- EGF: chromatin immunoprecipitation assay, inferred by curator [GTRD, TRED]; PMID 27924024, 17202159
- NOTCH2: chromatin immunoprecipitation assay, inferred by curator [GTRD, HTRI, PAZAR]; PMID 27924024, 22900683, 18971253, 19376833
- STAT5A (signal transducer and activator of transcription 5A): chromatin immunoprecipitation assay, inferred by curator [GTRD, TRED]; PMID 27924024, 17202159
- NBPF1 (NBPF member 1): chromatin immunoprecipitation assay, inferred by curator [GTRD, HTRI, IntAct_via_DoRothEA, PAZAR, ReMap]; PMID 29126285, 24234451, 26153859, 18971253, 19376833, 27924024 and 1 more
- UBE3A: chromatin immunoprecipitation assay, inferred by curator [GTRD, ReMap, TRED]; PMID 29126285, 27924024, 17202159
- REN: chromatin immunoprecipitation assay, inferred by curator [GTRD, ReMap, TRED]; PMID 29126285, 27924024, 17202159
- CAV1: chromatin immunoprecipitation array, chromatin immunoprecipitation assay, inferred by curator [GTRD, HTRI, ReMap, TRED]; PMID 29126285, 27924024, 18414489, 17202159, 22900683
- ESR1: chromatin immunoprecipitation array, chromatin immunoprecipitation assay, inferred by curator [GTRD, HTRI, ReMap, TRRUST]; PMID 29126285, 16636675, 27924024, 18414489, 29087512, 22900683
- CGA: chromatin immunoprecipitation assay, inferred by curator [GTRD, TRED]; PMID 27924024, 17202159
- SERPINB5: chromatin immunoprecipitation assay, inferred by curator [GTRD, TRED]; PMID 27924024, 17202159
- NID2: chromatin immunoprecipitation assay, inferred by curator [GTRD, HTRI, PAZAR, ReMap]; PMID 29126285, 18971253, 27924024, 20034404, 22900683
- CYP1A1: chromatin immunoprecipitation assay, inferred by curator [GTRD, HTRI, PAZAR, ReMap, TRED, TRRUST]; PMID 29126285, 21878914, 15837795, 16972788, 18971253, 27924024 and 3 more
- FOXP1: chromatin immunoprecipitation array, chromatin immunoprecipitation assay, inferred by curator [GTRD, HTRI, PAZAR, ReMap, TRRUST]; PMID 21901488, 29126285, 18971253, 27924024, 18414489, 29087512 and 1 more
- SP1 (Sp1 transcription factor): chromatin immunoprecipitation assay, inferred by curator [GTRD, ReMap, TRED, TRRUST]; PMID 29126285, 19652226, 12237165, 21235772, 27924024, 17202159 and 1 more
- ABCG2: chromatin immunoprecipitation assay, inferred by curator [GTRD, PAZAR, TRRUST]; PMID 18971253, 10342828, 29087512, 27924024
- CYP2C19: chromatin immunoprecipitation assay, electrophoretic mobility shift assay, inferred by curator [HTRI, TRRUST]; PMID 20675569, 29087512, 22900683
- SEC61B: chromatin immunoprecipitation assay, inferred by curator [GTRD, HTRI, PAZAR, ReMap]; PMID 29126285, 18971253, 27924024, 20034404, 22900683
- NFIB: chromatin immunoprecipitation array, chromatin immunoprecipitation assay, inferred by curator [GTRD, HTRI, IntAct_via_DoRothEA, PAZAR, ReMap]; PMID 29126285, 24234451, 26153859, 18971253, 27924024, 18414489 and 1 more
- AXIN2: chromatin immunoprecipitation assay, inferred by curator [GTRD, IntAct_via_DoRothEA, PAZAR, ReMap]; PMID 29126285, 24234451, 18971253, 27924024, 15304487
- POU1F1: chromatin immunoprecipitation assay, inferred by curator [GTRD, TRED]; PMID 27924024, 17202159
- MTA3: chromatin immunoprecipitation assay, inferred by curator [GTRD, PAZAR, ReMap, TRRUST]; PMID 29126285, 15169784, 18971253, 27924024, 29087512
- CYP19A1: chromatin immunoprecipitation assay, inferred by curator [GTRD, TRED, TRRUST]; PMID 17202159, 12839940, 29087512, 27924024
- EBAG9: chromatin immunoprecipitation assay, inferred by curator [GTRD, ReMap, TRED]; PMID 29126285, 27924024, 17202159
- CRYZ: chromatin immunoprecipitation assay, inferred by curator [GTRD, ReMap, TRED]; PMID 29126285, 27924024, 17202159
- CRHBP: chromatin immunoprecipitation assay, inferred by curator [GTRD, PAZAR, ReMap, TRED, TRRUST]; PMID 29126285, 15345745, 18971253, 27924024, 17202159, 29087512
- MEP1B: chromatin immunoprecipitation assay, inferred by curator [GTRD, TRED]; PMID 27924024, 17202159
- PIK3CA: chromatin immunoprecipitation assay, inferred by curator [GTRD, ReMap, TRED]; PMID 29126285, 27924024, 17202159
- HTRA2: chromatin immunoprecipitation assay, inferred by curator [GTRD, ReMap, TRRUST]; PMID 27924024, 29087512, 29126285, 21486948
